# response to cadmium ion (GO:0046686)

Organism: Mus musculus
Source: miEAA, GO Annotations indirect mature

microRNAs (44):
mmu-miR-122-5p, mmu-miR-466f-3p, mmu-miR-467g, mmu-miR-1906, mmu-miR-203-3p, mmu-miR-3572-3p, mmu-miR-1955-3p, mmu-miR-297b-3p, mmu-miR-103-3p, mmu-let-7b-5p, mmu-miR-340-5p, mmu-miR-149-5p, mmu-miR-466b-3p, mmu-miR-669f-3p, mmu-miR-466o-3p, mmu-miR-136-5p, mmu-miR-466p-3p, mmu-miR-5114, mmu-miR-10b-5p, mmu-miR-5101, mmu-miR-26a-5p, mmu-miR-125a-5p, mmu-miR-452-3p, mmu-miR-10a-5p, mmu-miR-758-3p,
mmu-miR-466a-3p, mmu-miR-1b-5p, mmu-miR-301b-3p, mmu-miR-125b-5p, mmu-miR-677-5p, mmu-miR-9-5p, mmu-miR-466d-3p, mmu-miR-107-3p, mmu-miR-223-3p, mmu-miR-466m-3p, mmu-miR-30e-5p, mmu-miR-143-3p, mmu-miR-139-3p, mmu-miR-466e-3p, mmu-miR-466n-3p, mmu-miR-466c-3p, mmu-miR-351-5p, mmu-miR-425-5p, mmu-miR-669m-3p
